Organism: Arabidopsis thaliana
Source: Gene Ontology annotations
Aspect: biological process
Evidence codes: IBA biological aspect of ancestor; IDA direct assay

Genes annotated directly (5):
- FIM5 (fimbrin-like protein 2): involved in, IBA
- AT5G55400 (Actin binding Calponin homology (CH) domain-containing protein): acts upstream of or within, IDA PMID:27261463 | involved in, IBA
- AT2G04750 (Actin binding Calponin homology (CH) domain-containing protein): involved in, IBA
- AT5G48460 (Actin binding Calponin homology (CH) domain-containing protein): involved in, IBA
- FIM1 (fimbrin 1): acts upstream of or within, IDA PMID:27261463 | involved in, IBA

GO term: actin filament network formation
The assembly of a network of actin filaments; actin filaments on different axes and with differing orientations are crosslinked together to form a mesh of filaments.
Identifier: GO:0051639
Synonyms: actin gel biosynthesis; actin gel formation
Parent terms: is a actin filament organization
